# GTF2F1 (general transcription factor IIF subunit 1)

Organism: Homo sapiens
Source: TransmiR v3, ChIP-seq

Level 1: binding at a predicted promoter (120):
hsa-mir-7150, hsa-mir-4441, hsa-mir-4642, hsa-mir-190a, hsa-mir-3202-1, hsa-mir-6073, hsa-mir-7-2, hsa-mir-6777, hsa-mir-3919, hsa-mir-1302-10, hsa-mir-6132, hsa-mir-601, hsa-mir-7112, hsa-mir-10392, hsa-mir-4750, hsa-mir-3671, hsa-mir-6770-2, hsa-mir-1271, hsa-mir-3650, hsa-mir-10394, hsa-mir-30b, hsa-mir-5194, hsa-mir-5696, hsa-mir-9-1, hsa-mir-4256,
hsa-mir-6511a-2, hsa-mir-5087, hsa-mir-6505, hsa-mir-3180-1, hsa-mir-6796, hsa-mir-3648-2, hsa-mir-12119, hsa-mir-6806, hsa-mir-12130, hsa-mir-197, hsa-mir-5692c-2, hsa-mir-8078, hsa-mir-5693, hsa-mir-3124, hsa-mir-4716, hsa-mir-1179, hsa-mir-10397, hsa-mir-4503, hsa-mir-101-1, hsa-mir-7845, hsa-mir-6825, hsa-mir-661, hsa-mir-4522, hsa-mir-4736, hsa-mir-8089,
hsa-mir-7-3, hsa-mir-4737, hsa-mir-12127, hsa-mir-1302-3, hsa-mir-107, hsa-mir-12122, hsa-mir-6724-2, hsa-mir-3198-2, hsa-mir-9898, hsa-mir-6724-3, hsa-mir-1538, hsa-mir-3143, hsa-mir-564, hsa-mir-10395, hsa-mir-4638, hsa-mir-760, hsa-mir-5787, hsa-mir-2467, hsa-mir-6724-4, hsa-mir-30d, hsa-mir-555, hsa-mir-1302-2, hsa-mir-4479, hsa-mir-7976, hsa-mir-4442,
hsa-mir-3180-3, hsa-mir-5584, hsa-mir-3921, hsa-mir-4672, hsa-mir-933, hsa-mir-8075, hsa-mir-1843, hsa-mir-1206, hsa-mir-3155a, hsa-mir-10393, hsa-mir-3190, hsa-mir-4746, hsa-mir-12114, hsa-mir-33b, hsa-mir-4440, hsa-mir-6077, hsa-mir-6859-2, hsa-mir-12136, hsa-mir-8076, hsa-mir-1289-1, hsa-mir-1207, hsa-mir-663a, hsa-mir-4515, hsa-mir-3180-2, hsa-mir-3184,
hsa-mir-10396a, hsa-mir-3678, hsa-mir-658, hsa-mir-10401, hsa-mir-4712, hsa-mir-4757, hsa-mir-6842, hsa-mir-10396b, hsa-mir-632, hsa-mir-4754, hsa-mir-3648-1, hsa-mir-2355, hsa-mir-1205, hsa-mir-4793, hsa-mir-6724-1, hsa-mir-1234, hsa-mir-5188, hsa-mir-6529, hsa-mir-146b, hsa-mir-3188

Level 2: binding at a promoter supported by high-throughput data (270):
hsa-let-7a-1, hsa-let-7d, hsa-let-7f-1, hsa-let-7g, hsa-let-7i, hsa-mir-103a-1, hsa-mir-106b, hsa-mir-1204, hsa-mir-1226, hsa-mir-1244-1, hsa-mir-1248, hsa-mir-1251, hsa-mir-1254-1, hsa-mir-126, hsa-mir-1273c, hsa-mir-1278, hsa-mir-1285-1, hsa-mir-1287, hsa-mir-1288, hsa-mir-1291, hsa-mir-1292, hsa-mir-1296, hsa-mir-1302-11, hsa-mir-1304, hsa-mir-1306,
hsa-mir-130b, hsa-mir-1322, hsa-mir-1343, hsa-mir-135a-2, hsa-mir-140, hsa-mir-142, hsa-mir-151a, hsa-mir-17, hsa-mir-181a-2, hsa-mir-181b-2, hsa-mir-1825, hsa-mir-18a, hsa-mir-191, hsa-mir-19a, hsa-mir-19b-1, hsa-mir-20a, hsa-mir-21, hsa-mir-2116, hsa-mir-218-1, hsa-mir-224, hsa-mir-23a, hsa-mir-24-2, hsa-mir-25, hsa-mir-27a, hsa-mir-301b,
hsa-mir-302a, hsa-mir-302b, hsa-mir-302c, hsa-mir-302d, hsa-mir-3064, hsa-mir-30c-1, hsa-mir-30e, hsa-mir-3115, hsa-mir-3121, hsa-mir-3122, hsa-mir-3127, hsa-mir-3128, hsa-mir-3133, hsa-mir-3137, hsa-mir-3138, hsa-mir-3146, hsa-mir-3150a, hsa-mir-3153, hsa-mir-3160-1, hsa-mir-3177, hsa-mir-3189, hsa-mir-3193, hsa-mir-320a, hsa-mir-324, hsa-mir-3605,
hsa-mir-3607, hsa-mir-3614, hsa-mir-3615, hsa-mir-3618, hsa-mir-3620, hsa-mir-3651, hsa-mir-3652, hsa-mir-3654, hsa-mir-3662, hsa-mir-367, hsa-mir-3677, hsa-mir-3680-1, hsa-mir-3684, hsa-mir-3691, hsa-mir-3692, hsa-mir-3912, hsa-mir-3917, hsa-mir-3942, hsa-mir-423, hsa-mir-425, hsa-mir-4263, hsa-mir-4292, hsa-mir-4315-1, hsa-mir-4326, hsa-mir-4422,
hsa-mir-4435-1, hsa-mir-4435-2, hsa-mir-4444-1, hsa-mir-4448, hsa-mir-4449, hsa-mir-4458, hsa-mir-4459, hsa-mir-4461, hsa-mir-4470, hsa-mir-4485, hsa-mir-4498, hsa-mir-4512, hsa-mir-452, hsa-mir-4523, hsa-mir-4639, hsa-mir-4644, hsa-mir-4647, hsa-mir-4648, hsa-mir-4651, hsa-mir-4655, hsa-mir-4657, hsa-mir-4663, hsa-mir-4666a, hsa-mir-4668, hsa-mir-4676,
hsa-mir-4684, hsa-mir-4685, hsa-mir-4688, hsa-mir-4700, hsa-mir-4706, hsa-mir-4707, hsa-mir-4720, hsa-mir-4723, hsa-mir-4727, hsa-mir-4738, hsa-mir-4745, hsa-mir-4747, hsa-mir-4751, hsa-mir-4755, hsa-mir-4761, hsa-mir-4762, hsa-mir-4771-2, hsa-mir-4779, hsa-mir-4782, hsa-mir-4786, hsa-mir-4804, hsa-mir-491, hsa-mir-499a, hsa-mir-5000, hsa-mir-5001,
hsa-mir-5006, hsa-mir-5009, hsa-mir-5047, hsa-mir-5089, hsa-mir-5094, hsa-mir-5096, hsa-mir-5187, hsa-mir-544b, hsa-mir-548a-3, hsa-mir-548ac, hsa-mir-548ar, hsa-mir-548aw, hsa-mir-548d-1, hsa-mir-548j, hsa-mir-548k, hsa-mir-548s, hsa-mir-554, hsa-mir-558, hsa-mir-5581, hsa-mir-5582, hsa-mir-559, hsa-mir-562, hsa-mir-5697, hsa-mir-576, hsa-mir-579,
hsa-mir-581, hsa-mir-583, hsa-mir-586, hsa-mir-589, hsa-mir-590, hsa-mir-591, hsa-mir-593, hsa-mir-6070, hsa-mir-6079, hsa-mir-611, hsa-mir-612, hsa-mir-6125, hsa-mir-614, hsa-mir-616, hsa-mir-623, hsa-mir-625, hsa-mir-630, hsa-mir-634, hsa-mir-636, hsa-mir-648, hsa-mir-6501, hsa-mir-6511a-1, hsa-mir-6512, hsa-mir-6514, hsa-mir-6515,
hsa-mir-6516, hsa-mir-659, hsa-mir-664a, hsa-mir-6728, hsa-mir-6732, hsa-mir-6734, hsa-mir-6739, hsa-mir-6743, hsa-mir-6747, hsa-mir-6755, hsa-mir-6758, hsa-mir-6759, hsa-mir-6762, hsa-mir-6766, hsa-mir-6770-1, hsa-mir-6770-3, hsa-mir-6775, hsa-mir-6779, hsa-mir-6781, hsa-mir-6783, hsa-mir-6797, hsa-mir-6800, hsa-mir-6801, hsa-mir-6802, hsa-mir-6803,
hsa-mir-6804, hsa-mir-6805, hsa-mir-6807, hsa-mir-6812, hsa-mir-6816, hsa-mir-6817, hsa-mir-6819, hsa-mir-6827, hsa-mir-6832, hsa-mir-6835, hsa-mir-6840, hsa-mir-6843, hsa-mir-6844, hsa-mir-6848, hsa-mir-6849, hsa-mir-6850, hsa-mir-6852, hsa-mir-6853, hsa-mir-6855, hsa-mir-6856, hsa-mir-6857, hsa-mir-6859-1, hsa-mir-6859-3, hsa-mir-6866, hsa-mir-6874,
hsa-mir-6877, hsa-mir-6878, hsa-mir-6893, hsa-mir-7-1, hsa-mir-7106, hsa-mir-7110, hsa-mir-7111, hsa-mir-7161, hsa-mir-761, hsa-mir-762, hsa-mir-765, hsa-mir-7705, hsa-mir-8072, hsa-mir-877, hsa-mir-887, hsa-mir-92a-1, hsa-mir-93, hsa-mir-939, hsa-mir-940, hsa-mir-943
